Gene set: PC(20:3(5Z,8Z,11Z)/18:4(6Z,9Z,12Z,15Z))
Species: Homo sapiens
Database: Harmonizome dataset HMDB Metabolites of Enzymes
Link: http://www.hmdb.ca/metabolites/HMDB08372
Set type: metabolite
Association: protein-metabolite associations by manual literature curation
Measurement: association by literature curation

Genes (77):
- PEBP4 (phosphatidylethanolamine binding protein 4)
- ATP11A (ATPase phospholipid transporting 11A)
- ATP8A2 (ATPase phospholipid transporting 8A2)
- PLD1 (phospholipase D1)
- CEPT1 (choline/ethanolamine phosphotransferase 1)
- APOA5 (apolipoprotein A5)
- ATP8B3 (ATPase phospholipid transporting 8B3)
- SCGB1A1 (secretoglobin family 1A member 1)
- PLA2G4F (phospholipase A2 group IVF)
- LPCAT1 (lysophosphatidylcholine acyltransferase 1)
- PLA2G4D (phospholipase A2 group IVD)
- PLB1 (phospholipase B1)
- ATP8B4 (ATPase phospholipid transporting 8B4 (putative))
- LYPLA1 (lysophospholipase 1)
- PITPNA (phosphatidylinositol transfer protein alpha)
- PLD3 (phospholipase D family member 3)
- PLA2G4C (phospholipase A2 group IVC)
- PLA2G6 (phospholipase A2 group VI)
- PLA2G12B (phospholipase A2 group XIIB)
- PLA2G4A (phospholipase A2 group IVA)
- PLD6 (phospholipase D family member 6)
- PLSCR5 (phospholipid scramblase family member 5)
- ATP8A1 (ATPase phospholipid transporting 8A1)
- PLA2G2E (phospholipase A2 group IIE)
- PTDSS1 (phosphatidylserine synthase 1)
- PLSCR2 (phospholipid scramblase 2)
- PLA2G2F (phospholipase A2 group IIF)
- PLD2 (phospholipase D2)
- ABCB4 (ATP binding cassette subfamily B member 4)
- ATP11B (ATPase phospholipid transporting 11B (putative))
- PLCD3 (phospholipase C delta 3)
- PLA2G5 (phospholipase A2 group V)
- ATP10A (ATPase phospholipid transporting 10A (putative))
- PLD4 (phospholipase D family member 4)
- PLA2G1B (phospholipase A2 group IB)
- PLA2G2C (phospholipase A2 group IIC)
- PLSCR4 (phospholipid scramblase 4)
- PLA2G4B (phospholipase A2 group IVB)
- CLC (Charcot-Leyden crystal galectin)
- PEMT (phosphatidylethanolamine N-methyltransferase)
- PLA2G2A (phospholipase A2 group IIA)
- PCYT1A (phosphate cytidylyltransferase 1A, choline)
- PCYT1B (phosphate cytidylyltransferase 1B, choline)
- PNPLA6 (patatin like domain 6, lysophospholipase)
- ATP8B2 (ATPase phospholipid transporting 8B2)
- PLSCR1 (phospholipid scramblase 1)
- ATP9A (ATPase phospholipid transporting 9A)
- PITPNM2 (phosphatidylinositol transfer protein membrane associated 2)
- MOGAT2 (monoacylglycerol O-acyltransferase 2)
- LPCAT2 (lysophosphatidylcholine acyltransferase 2)
- BDH1 (3-hydroxybutyrate dehydrogenase 1)
- ATP8B1 (ATPase phospholipid transporting 8B1)
- PLA2G10 (phospholipase A2 group X)
- LPCAT3 (lysophosphatidylcholine acyltransferase 3)
- PITPNB (phosphatidylinositol transfer protein beta)
- PLTP (phospholipid transfer protein)
- PLA2G15 (phospholipase A2 group XV)
- CHKA (choline kinase alpha)
- PLA2G12A (phospholipase A2 group XIIA)
- PLA2G4E (phospholipase A2 group IVE)
- PLSCR3 (phospholipid scramblase 3)
- SGMS2 (sphingomyelin synthase 2)
- SGMS1 (sphingomyelin synthase 1)
- LRAT (lecithin retinol acyltransferase)
- ATP10B (ATPase phospholipid transporting 10B (putative))
- ATP11C (ATPase phospholipid transporting 11C (ATP11C blood group))
- CHPT1 (choline phosphotransferase 1)
- PCTP (phosphatidylcholine transfer protein)
- LYPLA2 (lysophospholipase 2)
- PITPNM1 (phosphatidylinositol transfer protein membrane associated 1)
- PLA2G3 (phospholipase A2 group III)
- ARFGAP1 (ARF GTPase activating protein 1)
- PITPNM3 (PITPNM family member 3)
- LCAT (lecithin-cholesterol acyltransferase)
- ATP10D (ATPase phospholipid transporting 10D (putative))
- PEBP1 (phosphatidylethanolamine binding protein 1)
- PLA2G2D (phospholipase A2 group IID)
